Organism: Homo sapiens
Source: Enrichr library Orphanet Augmented 2021
Set type: genes associated with a disease
Resource: http://www.orphadata.org/

Genes (101):
ADGRL2, ALX1, AMOTL2, ANTXR1, BICC1, CACNA2D1, CAP2, CFL2, CHST3, COL12A1, COL4A5, DCBLD2, DDAH1, DENND2B, DZIP1, DZIP1L, EDNRA, EGFR, EML1, ENAH, ENOX1, EPB41L1, EPHA5, EYA4, FAT1,
FAT4, FERMT2, FHOD3, FIGN, FKBP9, FOXC1, FSTL1, GLI2, GLI3, GLRB, GNG12, GPX8, GXYLT2, HSPA12A, IFT81, KIRREL1, LAMB1, LAMC1, LARP6, LCA5, LIFR, LIMCH1, LRIG3, LRP4, MAP1B,
MARK1, MEIS2, MID1, MPDZ, NAV2, NCKAP1, NFIB, NR2F1, NR2F2, NUAK1, OBSL1, OSBPL6, PALLD, PARD3B, PARVA, PCDH7, PDE10A, PFN2, PLS3, POPDC3, PRKAA2, PRTG, PTPN21, PYGO1, RAI14,
RASSF8, RBFOX2, RND3, RNF150, ROBO1, SCARA3, SERTAD4, SIX1, SIX2, SIX4, SLIT2, SMARCA1, SNAI2, SYDE1, SYNC, TANC1, TEAD1, TENM3, TGFB2, TJP1, TUSC3, UACA, WNT5A, WWTR1, YAP1,
ZFHX4

Gene list: Sensorineural deafness with dilated cardiomyopathy ORPHA:217622
